Gene set: PMC8045979-ganc-12-12.nxml--Top 15 Up-Regulated Genes
Species: Homo sapiens
Database: Enrichr library Rummagene signatures
Study: PMC8045979
Set type: gene sets mined from supplementary tables of open-access papers
Resource: https://rummagene.com/

Labelled up (24):
- ANXA10 (annexin A10)
- CEACAM1 (CEA cell adhesion molecule 1)
- CEACAM5 (CEA cell adhesion molecule 5)
- CEACAM6 (CEA cell adhesion molecule 6)
- CEACAM7 (CEA cell adhesion molecule 7)
- COL11A1 (collagen type XI alpha 1 chain)
- CTSE (cathepsin E)
- FN1 (fibronectin 1)
- GALNT5 (polypeptide N-acetylgalactosaminyltransferase 5)
- ITGA2 (integrin subunit alpha 2)
- LAMB3 (laminin subunit beta 3)
- LAMC2 (laminin subunit gamma 2)
- POSTN (periostin)
- PSG1 (pregnancy specific beta-1-glycoprotein 1)
- PSG3 (pregnancy specific beta-1-glycoprotein 3)
- PSG4 (pregnancy specific beta-1-glycoprotein 4)
- PSG6 (pregnancy specific beta-1-glycoprotein 6)
- PSG7 (pregnancy specific beta-1-glycoprotein 7)
- PSG8 (pregnancy specific beta-1-glycoprotein 8)
- PSG9 (pregnancy specific beta-1-glycoprotein 9)
- SERPINB5 (serpin family B member 5)
- SLC6A14 (solute carrier family 6 member 14)
- TMPRSS4 (transmembrane serine protease 4)
- TSPAN1 (tetraspanin 1)
